Disease: tubular aggregate myopathy 2
Species: Drosophila melanogaster
Database: Alliance of Genome Resources disease annotations
Description: A myopathy that is characterized by the presence of tubular aggregates in myofibrils and has material basis in heterozygous mutation in the ORAI1 gene on chromosome 12q24.
Identifier: DOID:0080686
Synonyms: TAM2
Parent terms: is a autosomal dominant disease; is a Tubular Aggregate Myopathies
Evidence codes: IEA electronic annotation

Associated genes (1):
- Orai (orai): implicated via orthology, IEA based on ORAI1 (Hsa), Orai1 (Mmu)
